kidney (part 3 of 3)
Sus scrofa, TISSUES (Jensen lab), experiments channel; confidence from 1 to 5

1: One of a pair of vertebrate organs situated in the body cavity near the spinal column that excrete waste products of metabolism, in humans are bean-shaped organs about 4 1/2 inches (11 1/2 centimeters) long lying behind the peritoneum in a mass of fatty tissue, and consist chiefly of nephrons by which urine is secreted, collected, and discharged into a main cavity whence it is conveyed by the ureter to the bladder. 2: Any of various excretory organs of invertebrate animals.

Identifier: BTO:0000671
Parent terms: is a excretory gland; is a viscus; part of urinary tract; part of urinary system
Child terms with annotated genes: renal cortex (8882); renal medulla (8737)
Aspect: BrendaTissueOBO
Further genes annotated only to more specific terms: 2436

Genes annotated directly: confidence 0, Aarhus, continued:
SHMT2, SHPRH, SHQ1, SHROOM1, SHROOM3, SHROOM4, SIM1, SIM2, SIMC1, SIPA1, SIPA1L2, SIRAL2, SKAP1, SLAIN1, SLC16A13, SLC16A7, SLC17A4, SLC18B1, SLC20A2, SLC24A5, SLC25A19, SLC25A32, SLC25A35, SLC28A2, SLC30A6,
SLC35B4, SLC35G2, SLC36A1, SLC37A1, SLC37A2, SLC38A9, SLC41A2, SLC45A4, SLC46A2, SLC4A8, SLC5A4, SLC5A9, SLC60A2, SLC66A3, SLC6A11, SLC6A17, SLC7A1, SLC7A13, SLC7A2, SLC7A4, SLC8B1, SLCO2B1, SLCO3A1, SLF1, SLIT2,
SLIT3, SMC2, SMG9, SMKR1, SMOC2, SNAP25, SNAP47, SNAPC1, SNX16, SOAT1, SOCS4, SOCS7, SORBS1, SOWAHB, SOX13, SOX17, SOX7, SP110, SPATA6, SPATA7, SPEF1, SPG11, SPIC, SPICE1, SPNS3,
SPRTN, SPRY4, SPTSSB, SQOR, SRFBP1, SRGAP2, SRM, SRP14, SRPX, SRSF12, SSH1, ST3GAL4, ST3GAL5, ST6GALNAC3, ST8SIA4, STARD13, STC1, STEAP3, STK17B, STK36, STK39, STON2, STOX2, STPG1, STX17,
STX6, STXBP1, STYX, SUCNR1, SUFU, SULT1B1, SULT2B1, SUN1, SUPV3L1, SVEP1, SVIL, SYBU, SYDE1, SYK, SYNE3, SYNE4, SYNJ1, SYNPO2, SYP, SYTL1, SZT2, TADA2A, TAF6L, TAMALIN, TAOK1,
TASOR2, TAT, TATDN3, TBC1D2, TBC1D2B, TBC1D31, TBC1D5, TBCK, TBL1XR1, TBPL1, TC2N, TCAP, TCEANC2, TCF4, TCF7L1, TCIRG1, TCP11L2, TCTN2, TCTN3, TDG, TDP1, TEAD1, TEDC2, TESK2, TEX10,
TFAP2A, TFB1M, TFB2M, TFEB, TGDS, TGFBI, THAP9, THBD, THBS2, THG1L, THNSL1, THSD1, THY1, TICAM2, TIGD7, TJAP1, TJP3, TLDC2, TLE2, TLE4, TM6SF1, TMCC1, TMCO4, TMEM132A, TMEM143,
TMEM150C, TMEM151B, TMEM168, TMEM177, TMEM181, TMEM184B, TMEM187, TMEM192, TMEM201, TMEM216, TMEM234, TMEM38B, TMEM39A, TMEM65, TMEM67, TMEM86A, TMSB15C, TMTC3, TNFAIP3, TNFRSF19, TNFRSF9, TNFSF13B, TNK1, TNKS, TNNI1,
TNP2, TNRC6B, TOE1, TOR4A, TPGS2, TPPP3, TRAF3, TRAF3IP2, TRAF5, TRAM2, TRANK1, TREX2, TRIM2, TRIM21, TRIM25, TRIM33, TRIM4, TRIM50, TRIM59, TRIM65, TRIOBP, TRIP10, TRIT1, TRMT10B, TRMT11,
TRMU, TRPM3, TRPM6, TSPEAR, TSPOAP1, TSSK3, TSSK4, TTBK2, TTC27, TTC28, TTC39A, TTC7A, TTF1, TTI1, TTL, TTLL3, TTLL4, TTLL5, TTPAL, TUBB1, TUSC1, TWF2, UBE3D, UBIAD1, UBTD2,
UBXN2B, UCHL5, UCP2, UEVLD, UGGT1, UGT8, ULK4, UNC13D, UNC5A, UNC93A, UNC93B1, UPK3A, UPTI, URB2, USB1, USF3, USP22, USP32, USP34, USP40, USP45, USP54, UST, UTP15, VAC14,
VAV1, VCAN, VEGFC, VILL, VMAC, VPS13A, VPS13D, VPS9D1, VRK1, VRK3, VSIG4, VSIR, VSTM4, VTCN1, VWA2, VWCE, WARS2, WASF3, WDCP, WDR25, WDR36, WDR4, WDR7, WDR70, WDR75,
WDR76, WDR83, WDR86, WFDC1, WHRN, WIPF3, WNK2, WNT5A, WNT9A, WWOX, XPNPEP3, YEATS2, YEATS4, YME1L1, YOD1, ZACN, ZBED3, ZBTB16, ZBTB2, ZBTB24, ZBTB35, ZBTB39, ZBTB44, ZBTB6, ZC3H6,
ZC4H2, ZCCHC7, ZDHHC18, ZDHHC6, ZEB1, ZFAND4, ZFHX3, ZFP1, ZFP14, ZFP28, ZFP30, ZFYVE26, ZMYM4, ZMYND10, ZNF133, ZNF142, ZNF175, ZNF18, ZNF180, ZNF182, ZNF197, ZNF2, ZNF200, ZNF202, ZNF213,
ZNF23, ZNF232, ZNF25, ZNF250, ZNF26, ZNF274, ZNF280B, ZNF280C, ZNF280D, ZNF283, ZNF292, ZNF317, ZNF318, ZNF329, ZNF333, ZNF335, ZNF346, ZNF362, ZNF366, ZNF383, ZNF385D, ZNF398, ZNF408, ZNF445, ZNF449,
ZNF45, ZNF461, ZNF467, ZNF496, ZNF507, ZNF518A, ZNF518B, ZNF527, ZNF554, ZNF558, ZNF566, ZNF567, ZNF568, ZNF570, ZNF572, ZNF575, ZNF606, ZNF613, ZNF624, ZNF628, ZNF646, ZNF652, ZNF653, ZNF662, ZNF668,
ZNF671, ZNF674, ZNF689, ZNF691, ZNF692, ZNF703, ZNF710, ZNF782, ZNF783, ZNF786, ZNF79, ZNF827, ZNF84, ZNRF3, ZSCAN26, ZSCAN29, ZSCAN30, ZSWIM1, ZSWIM3, ZSWIM5, ZSWIM6, ZUP1, ZYG11B, ZZEF1

Genes annotated directly: confidence 2, Aarhus (2383):
A0A286ZMY0_PIG, A0A286ZS34_PIG, A0A286ZTM7_PIG, A0A286ZUD7_PIG, A0A286ZWF8_PIG, A0A287ATV8_PIG, A0A287AW63_PIG, A0A287B4H3_PIG, A0A287BDP1_PIG, A0A287BKE9_PIG, A0A287BKK9_PIG, A0A287BMT3_PIG, A0A480RQR3_PIG, A0A5G2QCF0_PIG, A0A5G2QKX6_PIG, A0A5G2R9C4_PIG, A2M, AAMDC, AAMP, AAR2, AARS1, AASS, ABAT, ABCC2, ABCD3,
ABCF1, ABHD14A, ABHD16A, ABHD17A, ABHD17C, ABRACL, ACAA1, ACAA2, ACAD10, ACAD11, ACADL, ACADS, ACADSB, ACADVL, ACAT1, ACBD5, ACBD6, ACE, ACE2, ACIN1, ACKR3, ACMSD, ACO1, ACO2, ACOT8,
ACOX1, ACOX2, ACP1, ACP2, ACSF2, ACSL1, ACSL3, ACSM3, ACSM4, ACSS1, ACSS3, ACTA1, ACTA2, ACTC1, ACTN4, ACTR10, ACTR1A, ACTR2, ACTR3, ADD1, ADD3, ADGRA3, ADGRV1, ADH5, ADHFE1,
ADI1, ADM, AEBP1, AFTPH, AGMAT, AGPAT1, AGPAT2, AGTRAP, AGXT, AHCY, AIDA, AIFM1, AIG1, AK1, AK3, AK4, AK6, AK8, AKIRIN1, AKT1S1, AKT2, ALAS1, ALB, ALDH18A1, ALDH1B1,
ALDH2, ALDH3A2, ALDH4A1, ALDH5A1, ALDH6A1, ALDH7A1, ALDH8A1, ALDH9A1, ALG5, ALMS1, AMDHD2, AMFR, ANAPC13, ANAPC15, ANAPC16, ANK3, ANKS1A, ANP32A, ANXA11, ANXA2, ANXA4, ANXA5, ANXA7, AOX1, AP1B1,
AP1G1, AP1M1, AP2A2, AP2B1, AP2M1, AP2S1, AP3B1, AP3D1, AP3S2, APBB2, APEH, APEX1, APIP, APOC3, APOM, APOO, APOOL, AQP11, AQP2, AQP3, AQP7, ARAF, ARCN1, ARF1, ARF3,
ARF5, ARF6, ARFGAP2, ARFGAP3, ARFGEF1, ARFIP1, ARG2, ARGLU1, ARHGAP1, ARHGEF10L, ARIH2, ARL1, ARL2, ARL2BP, ARL3, ARL4D, ARL6IP5, ARL8B, ARPC1A, ARPC1B, ARPC2, ARPC3, ARPC4, ARPC5, ARPC5L,
ARRDC3, ARSB, ARV1, ARVCF, ASAH1, ASB13, ASB9, ASL, ASPA, ASPDH, ASRGL1, ATAD1, ATF4, ATF6B, ATG3, ATG4A, ATN1, ATP1B3, ATP2C1, ATP5F1D, ATP5IF1, ATP5MC1, ATP5MC3, ATP5ME, ATP5MG,
ATP5PB, ATP5PF, ATP6AP2, ATP6V0A1, ATP6V0D1, ATP6V1A, ATP6V1B1, ATP6V1C1, ATP6V1D, ATP6V1E1, ATP6V1F, ATP6V1H, ATRAID, ATXN10, AUH, AUP1, AZIN1, B2M, B3GALT4, B3GAT3, BABAM2, BACE2, BAD, BAG1, BAG3,
BAG6, BAIAP2L2, BAMBI, BAX, BBLN, BBOX1, BCAM, BCAP29, BCAR1, BCCIP, BCKDK, BCL2L1, BCR, BDH2, BECN1, BET1L, BEX1, BEX3, BGN, BHLHE40, BHMT, BID, BLMH, BLOC1S1, BLOC1S6,
BLVRA, BLVRB, BNIP3, BOK, BOLA1, BOLA3, BORCS7, BPHL, BPNT1, BRD2, BTBD2, BTF3, BTG1, BUD23, BUD31, BYSL, BZW1, C11orf54, C14orf119, C16orf89, C18orf21, C19orf12, C1GALT1C1, C1orf115, C1orf210,
C20orf27, C2H11orf58, C2H1orf35, C4orf19, C5H12orf57, C5orf15, C6H19orf33, C6orf62, C7, C7orf50, C8orf82, C9, C9orf78, CA12, CA2, CA4, CAB39, CACYBP, CALB1, CALCOCO1, CALCOCO2, CALD1, CALM1, CALM3, CALU,
CANX, CAPN6, CAPNS1, CAPRIN1, CAPZA1, CAPZB, CARHSP1, CASP6, CBR4, CBX3, CCAR1, CCDC107, CCDC124, CCDC198, CCDC28A, CCDC47, CCDC6, CCL16, CCN2, CCND1, CCNG1, CCNI, CCNL2, CCNY, CCS,
CCT2, CCT3, CCT4, CCT6A, CCT7, CCT8, CD151, CD164, CD2BP2, CD44, CD47, CD59, CD82, CDA, CDC123, CDC26, CDC37, CDC42, CDC42BPB, CDC42SE2, CDH2, CDHR2, CDHR5, CDIP1, CDIPT,
CDK16, CDK18, CDK2AP1, CDK2AP2, CDK9, CDKL1, CDV3, CEBPD, CERS2, CERS4, CES1, CETN2, CFAP298, CFAP300, CFD, CFI, CGNL1, CHCHD10, CHCHD2, CHCHD3, CHCHD4, CHD4, CHDH, CHID1, CHKA,
CHMP1A, CHMP3, CHMP4A, CHMP4B, CHMP5, CHMP6, CHP1, CHPT1, CHTOP, CHURC1, CIAPIN1, CIB1, CINP, CIRSR, CISD2, CITED2, CLCN3, CLCN5, CLDN10, CLDN19, CLDN4, CLDN8, CLEC18, CLEC3B, CLIC4,
CLK1, CLN6, CLNS1A, CLPP, CLPTM1, CLPTM1L, CLPX, CLRN3, CLSTN1, CLTB, CLTC, CLU, CLUH, CMAS, CMPK1, CMTM6, CNDP1, CNDP2, CNN3, CNOT7, CNPPD1, CNPY2, CNPY3, CNTF, COA4,
COASY, COG1, COL1A1, COL1A2, COL3A1, COL4A1, COL4A2, COMMD1, COMMD3, COMMD4, COMMD9, COMT, COPA, COPB1, COPB2, COPE, COPG1, COPS3, COPS4, COPS5, COPS7A, COPS8, COPS9, COPZ1, COPZ2,
COQ5, COQ8A, COQ9, CORO1B, COX19, COX4I1, COX5A, COX7A2L, COX7C, CPB2, CPD, CPOX, CPT1A, CPT2, CRACR2B, CRAT, CREB3, CREG1, CRIM1, CRKL, CRLS1, CRYAB, CRYM, CRYZ, CSDC2,
CSDE1, CSNK1A1, CSRP1, CSRP2, CST3, CTBP2, CTDSPL, CTH, CTNNA1, CTNNB1, CTNND1, CTPS2, CTRC, CTSA, CTSC, CTSH, CTSS, CUL1, CUL3, CUL4B, CUTA, CWC15, CXADR, CXCL12, CXCL16,
CXorf56, CXXC5, CYB561, CYB5B, CYB5R1, CYB5R3, CYBRD1, CYC1, CYCS, CYP27A1, CYP2C293, CYP4A21, CYP4A24, CYP51A1, CYSTM1, CZIB, DAB2, DAD1, DARS1, DAZAP1, DAZAP2, DBI, DBNL, DCAF11, DCAF8,
DCN, DCTN1, DCTN2, DCTPP1, DDAH1, DDB1, DDO, DDOST, DDR1, DDRGK1, DDX17, DDX39B, DDX3X, DDX6, DEAF1, DECR1, DECR2, DEF8, DEFB115, DEGS1, DEK, DELE1, DERL1, DGCR2, DHRS1,
DHRS3, DHRS4, DHRS7, DHX15, DIO1, DLAT, DLD, DLST, DMGDH, DMTN, DNAJA1, DNAJA2, DNAJA3, DNAJB1, DNAJB11, DNAJB12, DNAJB2, DNAJB6, DNAJB9, DNAJC11, DNAJC15, DNAJC19, DNAJC3, DNAJC7, DNASE1L3,
DNM2, DPCD, DPEP1, DPM1, DPM2, DPP4, DPY30, DPYD, DRAP1, DRG1, DST, DSTN, DUSP3, DUT, DVL1, DXO, DYM, DYNC1I2, DYNC2I2, DYNLL1, DYNLL2, DYNLRB1, DYNLT1, EAF1, EAF2,
EAPP, EBAG9, EBNA1BP2, EBPL, ECE1, ECE2, ECH1, ECHDC1, ECHDC2, ECHDC3, ECI2, ECSIT, EDF1, EEF1B2, EEF1D, EEF1G, EFEMP1, EFHD1, EFNA1, EFTUD2, EGF, EGLN1, EGLN2, EHD1, EHHADH,
EIF1, EIF1AX, EIF1AY, EIF1B, EIF2A, EIF2S2, EIF3A, EIF3D, EIF3E, EIF3G, EIF3H, EIF3I, EIF3J, EIF3K, EIF3L, EIF3M, EIF4A1, EIF4E2, EIF4EBP1, EIF4EBP2, EIF4G1, EIF4G2, EIF4H, EIF5A, EIF5B,
ELAVL1, ELL, ELOF1, EMC10, EMC2, EMC3, EMC4, EMC7, ENG, ENO1, ENPP2, ENPP5, ENPP6, ENSA, EPAS1, EPB41, EPB41L3, EPCAM, EPHX2, EPRS1, EPS8, EPS8L2, ERBB2, ERBIN, ERH,
ERI3, ERLEC1, ERP29, ESD, ESR1, ESRRA, ETF1, ETFA, ETFB, ETFDH, ETFRF1, ETHE1, EVC, EWSR1, EXOC2, EXOSC7, EXT1, EZR, F11R, F1RN91_PIG, F1RTU6_PIG, F1RUF1_PIG, F1RWB7_PIG, F1RXG7_PIG, F1S2I6_PIG,
F1SB89_PIG, F1SF13_PIG, F1SHL4_PIG, F1SLI2_PIG, F1SMF9_PIG, F1SQI2_PIG, F1SRB7_PIG, F1STV2_PIG, F2, F9, FAABTP, FABP5, FAF1, FAH, FAIM, FAM120A, FAM149A, FAM162A, FAM171A2, FAM204A, FAM20C, FAM234A, FAM32A, FAM3B, FAM3C,
FAM81A, FARS2, FARSB, FBL, FBLN1, FBLN5, FBXL5, FCGRT, FDFT1, FDPS, FERMT2, FGFR3, FGFR4, FH, FHL1, FKBP15, FKBP1A, FKBP2, FKBP3, FKBP4, FKBP5, FKBP8, FLNB, FLOT1, FLOT2,
FMO3, FMO4, FMO5, FMOD, FN3K, FNBP1L, FOLR2, FOXJ1, FOXK2, FOXRED1, FRMD1, FTCD, FUCA1, FUCA2, FUNDC1, FUNDC2, FUOM, FURIN, FUS, FXR1, FXYD4, FXYD7, G3BP2, G6PD, GAA,
GABARAPL2, GADD45G, GADD45GIP1, GALE, GALM, GAMT, GANAB, GARS1, GAS2L1, GAS6, GATC, GATD1, GATD3, GATM, GBA2, GBE1, GDI1, GDI2, GET3, GFM1, GGA2, GGACT, GGCT, GGH, GGNBP2,
GHITM, GINM1, GJB1, GK, GLB1L, GLB1L2, GLMP, GLO1, GLRX, GLRX3, GLRX5, GLT8D1, GLTP, GLTPD2, GLUD1, GLYCTK, GLYR1, GMDS, GMNN, GMPR, GMPR2, GNA11, GNAI2, GNAI3, GNG10,
GNL3L, GNMT, GNPDA1, GNPTG, GNS, GOLGA2, GOLIM4, GOLM1, GOLPH3L, GON7, GORASP2, GOT1, GOT2, GPAT3, GPAT4, GPC4, GPD1, GPD1L, GPI, GPR160, GPRC5B, GPS2, GRAMD1B, GRB2, GRHPR,
GRN, GRPEL1, GRSF1, GRTP1, GSK3A, GSK3B, GSTK1, GSTO1, GSTZ1, GTF2A2, GTF2E2, GTF2F1, GTF2I, GUCD1, GUK1, GYG1, H2AZ1, H2BC5, H3-3A, HABP2, HABP4, HACD3, HACL1, HACL2, HADHA,
HADHB, HAGH, HAO1, HAT1, HBB, HDAC2, HDAC6, HDGF, HDGFL2, HECTD3, HEXA, HEXB, HEXIM1, HEYL, HHLA2, HIBADH, HIBCH, HIGD1A, HIGD2A, HIKESHI, HINT1, HK1, HLA-DRA, HM13, HMGB1,
HMGCL, HMGN2, HMGN3, HMOX2, HNF1B, HNF4A, HNMT, HNRNPA0, HNRNPA1, HNRNPA2B1, HNRNPA3, HNRNPAB, HNRNPD, HNRNPDL, HNRNPF, HNRNPH2, HNRNPH3, HNRNPK, HNRNPL, HNRNPM, HNRNPR, HNRNPUL1, HNRNPUL2, HOGA1, HOMER2,
HOXD8, HP1BP3, HPF1, HPN, HSD11B2, HSD17B10, HSD17B11, HSD17B12, HSD17B4, HSD17B6, HSD17B8, HSDL2, HSF1, HSF4, HSP90AB1, HSP90B1, HSPA12A, HSPA4, HSPA5, HSPA8, HSPA9, HTATIP2, HTRA1, HUWE1, HYI,
HYOU1, HYPK, I3LTW5_PIG, IAH1, ICMT, ID1, ID2, IDH1, IDH2, IDH3B, IDH3G, IDO2, IDS, IER3, IER3IP1, IFI30, IFT122, IFT20, IFT22, IFT46, IFT54, IGBP1, IGF1R, IGFBP4, IGFBP5,
IKBKG, IL11RA, IL17RA, IL4R, ILF2, ILF3, ILK, ILRUN, IMMP1L, IMMP2L, IMMT, IMP3, INMT, INSR, IPO8, IQGAP2, IRF3, IRF6, ISCA2, ISOC2, ITGA1, ITGA6, ITGAE, ITGAV, ITGB1,
ITGB5, ITM2C, IVD, IVNS1ABP, IYD, JAK1, JAZF1, JCHAIN, JMJD8, JPT1, JPT2, JTB, JUP, K7GMK8_PIG, K7GRN6_PIG, KARS1, KCNJ1, KCNJ15, KCNK5, KDELR1, KDR, KHK, KHSRP, KIAA2013, KIDINS220,
KIF12, KIF1C, KIF5B, KIFC3, KL, KLC4, KLF9, KLHL13, KMO, KNG1, KPNB1, KRT8, KRTCAP2, KTN1, KXD1, KYAT1, KYAT3, LACTB, LACTB2, LAD1, LAMB1, LAMP2, LAMTOR1, LAMTOR2, LAMTOR3,
LAMTOR4, LAPTM4A, LAPTM4B, LARP1, LDHA, LDHB, LDHB-2, LDHD, LEAP2, LENG8, LEPROT, LETM1, LGALS8, LHFPL6, LIMA1, LIPA, LLPH, LMAN2, LMF1, LMF2, LMNA, LMO4-2, LOC100152536, LOC100155572, LOC100156775,
LOC100157017, LOC100512195, LOC100512926, LOC100513779, LOC100517166, LOC100517803, LOC100518170, LOC100519130, LOC100519366, LOC100519675, LOC100520401, LOC100521680, LOC100521743, LOC100522130, LOC100522401, LOC100523526, LOC100524737, LOC100524873, LOC100624149, LOC100624590, LOC100624648, LOC100624650, LOC100624891, LOC100736566, LOC100737113,
LOC100737265, LOC100737764, LOC100737768, LOC100737981, LOC100738642, LOC100739087, LOC102162486, LOC102165761, LOC110255172, LONP2, LRATD1, LRPAP1, LRRC19, LRRC28, LSM14A, LSM3, LSM5, LSM7, LTA4H, LTAP1, LTBR, LUC7L3, LXN, LY6G5B, LYPLA1,
LZTS3, M6PR, MACROH2A1, MAD2L2, MAGED1, MAGT1, MAL, MAN1C1, MAN2B1, MAN2C1, MANBAL, MANF, MAOA, MAOB, MAP1LC3A, MAP1LC3B, MAPK1, MAPK14, MAPKAP1, MAPKAPK2, MAPRE1, MARCHF6, MARVELD3, MAT2A, MAT2B,
MATR3, MAX, MAZ, MBD2, MBD3, MBOAT7, MBTPS1, MCCC1, MCCC2, MCFD2, MCL1, MCRIP2, MDH1, MDH2, MEA1, MED28, MED31, MED4, MESD, MET, METTL6, METTL9, MFAP3L, MFF, MFGE8,
MFN2, MFSD1, MFSD12, MGAT1, MGAT2, MGAT4B, MGMT, MGP, MGRN1, MGST2, MGST3, MICOS10, MICOS13, MICU1, MICU2, MIEN1, MINK1, MIPEP, MISP3, MKNK2, MLF2, MLX, MMADHC, MMUT, MOB3A,
MOCS1, MORF4L1, MORF4L2, MORN2, MPC2, MPDU1, MPG, MPP1, MPZL1, MPZL2, MRC2, MRM1, MRPL1, MRPL10, MRPL11, MRPL13, MRPL14, MRPL16, MRPL17, MRPL18, MRPL2, MRPL20, MRPL22, MRPL24, MRPL28,
MRPL3, MRPL30, MRPL38, MRPL39, MRPL4, MRPL40, MRPL42, MRPL43, MRPL46, MRPL52, MRPL53, MRPL54, MRPS10, MRPS11, MRPS14, MRPS17, MRPS21, MRPS24, MRPS25, MRPS26, MRPS28, MRPS33, MRPS34, MRPS6, MRPS7,
MSH4, MSL3, MSMB, MSMO1, MSN, MSRB2, MT1A, MT1D, MT3, MTARC1, MTCH1, MTCH2, MTFP1, MTHFD1, MTR, MTX1, MTX2, MUC1, MUL1, MVP, MXD4, MXRA8, MYBBP1A, MYH11, MYL12A,
MYL9, MYLK, MYO5B, MYO6, NAA10, NAA20, NAA50, NAA60, NAAA, NAALADL1, NABP2, NAF1, NAGK, NAMPT, NAP1L1, NAP1L4, NAPA, NARS1, NAXD, NBR1, NCALD, NCBP2, NCEH1, NCL, NCLN,
NCOA4, NCS1, NCSTN, NDFIP2, NDRG1, NDUFA1, NDUFA10, NDUFA11, NDUFA12, NDUFA13, NDUFA2, NDUFA5, NDUFA8, NDUFA9, NDUFAB1, NDUFAF1, NDUFAF3, NDUFB1, NDUFB11, NDUFB2, NDUFB3, NDUFB5, NDUFB6, NDUFB8, NDUFB9,
NDUFS1, NDUFS2, NDUFS3, NDUFS4, NDUFS5, NDUFS6, NDUFS7, NDUFV1, NDUFV2, NDUFV3, NECAP2, NECTIN2, NEK7, NELFCD, NELFE, NENF, NET1, NEU1, NFE2L1, NFE2L2, NFIA, NFKBIB, NFS1, NFU1, NFYC,
NGLY1, NHERF2, NHERF4, NHP2, NIBAN2, NIFK, NIPSNAP1, NIT1, NME1, NME3, NMT1, NNT, NOAZFP, NOC2L, NOP53, NOX4, NPC2, NPHS2, NPM1, NPTN, NQO2, NR1H3, NR1H4, NR1I2, NR2F1,
NR2F2, NR2F6, NRBP1, NSA2, NSFL1C, NSUN2, NUBP2, NUCB1, NUCKS1, NUDC, NUDCD3, NUDT14, NUDT19, NUDT2, NUDT3, NUDT4, NUDT5, NUDT7, NUMA1, NUMB, NUP50, NUTF2, NXT1, OAF, OAT,
OAZ2, OCEL1, OCIAD2, OGDH, OGFOD3, OLA1, OPTN, ORC3, ORMDL2, ORMDL3, OSBP, OSBPL1A, OSBPL9, OSTC, OTUB1, OTUD5, OXA1L, OXCT1, OXNAD1, OXR1, P3H2, P4HA1, P4HTM, PA2G4, PABPC1,
PABPC4, PABPN1, PACSIN2, PACSIN3, PAF1, PAFAH1B1, PAH, PAIP1, PAIP2, PAK1, PALM3, PALS1, PAM, PAM16, PAPLN, PAPOLA, PARD6B, PARM1, PARVA, PBLD, PBX2, PBXIP1, PCBD1, PCBP1, PCBP2,
PCCB, PCID2, PCK2, PCMT1, PCMTD1, PCNP, PCYOX1, PDAP1, PDCD4, PDCD5, PDCD6IP, PDHB, PDIA3, PDIA4, PDIA6, PDK3, PDLIM2, PDLIM4, PDPR, PDZD11, PDZK1IP1, PEA15, PEBP1, PECAM1, PECR,
PEF1, PELI2, PELO, PEMT, PEPD, PER1, PET100, PEX16, PEX19, PEX2, PFDN1, PFDN2, PFDN5, PFDN6, PFKL, PFN1, PFN2, PGAM1, PGD, PGLS, PGM1, PGRMC2, PHAX, PHB1, PHB2,
PHC2, PHGDH, PHYHD1, PI4KA, PICALM, PIGC, PIGP, PIGQ, PINK1, PIP4K2C, PIP5K1C, PIPOX, PIR, PITHD1, PITPNA, PJA1, PJA2, PKIG, PKM, PKP4, PLA1A, PLA2G7, PLBD2, PLD3, PLEKHB2,
PLEKHG3, PLET1, PLGRKT, PLK2, PLLP, PLP2, PLPBP, PLPP1, PLPP3, PLPP4, PLS1, PLS3, PMM1, PMM2, PMPCB, PMVK, PNP, PNPLA2, PNPO, PNRC1, PODN, PODXL, POLDIP2, POLE3, POLR1D,
POLR2D, POLR2E, POLR2G, POLR2H, POLR2I, POLR2K, POLR3K, POMGNT1, PON1, POU3F3, PPA2, PPID, PPIF, PPIH, PPM1A, PPM1G, PPME1, PPP1CA, PPP1CB, PPP1CC, PPP1R14B, PPP1R16B, PPP1R1A, PPP1R2, PPP2CA,
PPP2CB, PPP2R1A, PPP2R5A, PPP2R5C, PPP5C, PPP6R3, PPT2, PQBP1, PRADC1, PRCP, PRDX2, PRDX3, PRDX4, PRDX5, PRDX6, PRELID1, PRELP, PRIM2, PRKACA, PRKAR1A, PRKCSH, PRKCZ, PRMT1, PRMT7, PRNP,
PROC, PRODH2, PRORP, PRPF19, PRPF31, PRPF8, PRR13, PRR5L, PRRC2A, PRSS23, PRSS53, PRSS55, PRXL2A, PSAT1, PSEN1, PSEN2, PSENEN, PSMA1, PSMA2, PSMA3, PSMA4, PSMA5, PSMB4, PSMB6, PSMB7,
PSMC1, PSMC2, PSMC3, PSMC5, PSMC6, PSMD1, PSMD11, PSMD13, PSMD14, PSMD3, PSMD4, PSMD6, PSMD8, PSMD9, PSME1, PSME2, PSME3, PSMG3, PSMG4, PTBP1, PTER, PTGES, PTGES2, PTGES3, PTGR1,
PTGR2, PTH1R, PTOV1, PTP4A1, PTPA, PTPN18, PTPRK, PTPRM, PTRH2, PTS, PTTG1IP, PYURF, QDPR, QPRT, RAB10, RAB11A, RAB11B, RAB11FIP3, RAB13, RAB14, RAB17, RAB1A, RAB29, RAB2A, RAB5A,
RAB6A, RAB7A, RAB8A, RAB9A, RABAC1, RABL6, RAD21, RAD23A, RAD23B, RAI14, RALB, RALBP1, RALY, RAMP2, RAN, RANBP1, RANBP3, RANGAP1, RAP1A, RARS1, RBBP4, RBBP7, RBKS, RBM10, RBM17,
RBM3, RBM39, RBM42, RBM47, RBMX, RBPMS, RBPMS2, RCBTB1, RCL1, RDH11, RDX, REEP3, REEP5, RELA, RENBP, RER1, RETREG2, RETSAT, REX1BD, REXO2, RFC2, RFESD, RGL1, RGL2, RGS14,
RHCG, RHEB, RHOA, RHOB, RHOBTB1, RHOC, RHOG, RILPL2, RING1, RNASEH2C, RNASEK, RNASET2, RNF10, RNF11, RNF128, RNF14, RNF146, RNF149, RNF152, RNF170, RNF4, RNF5, RNPEPL1, RNPS1, ROGDI,
ROMO1, RORC, RPL10L, RPL12, RPL13, RPL14, RPL18, RPL18A, RPL21, RPL22, RPL26, RPL26L1, RPL27, RPL27A, RPL29, RPL32, RPL35, RPN1, RPN2, RPP21, RPP25L, RPS11, RPS13, RPS15, RPS16,
RPS17, RPS19, RPS21, RPS23, RPS3A, RPS4X, RPS6, RRAGA, RRAGC, RRAS, RRBP1, RSRC2, RSU1, RTCB, RTF2, RTN3, RTRAF, RUVBL1, RWDD1, S100A1, S100A11, S100A12, SAFB, SAP18, SAR1A,
SAR1B, SARAF, SARDH, SARNP, SARS1, SART1, SAT1, SAT2, SBDS, SCAMP2, SCAMP3, SCAND1, SCARB2, SCCPDH, SCD, SCNN1A, SCPEP1, SCRN2, SDC1, SDC2, SDC4, SDCBP, SDF4, SDHAF2, SDHB,
SDHC, SDHD, SDSL, SEC11C, SEC13, SEC14L1, SEC24C, SEC31A, SEC61A1, SEC61B, SEC61G, SEC62, SEC63, SELENBP1, SELENOF, SELENOK, SELENOM, SELENON, SELENOO, SELENOS, SELENOT, SEM1, SEMA3B, SEMA4D, SENP3,
SENP6, SEPTIN2, SEPTIN7, SEPTIN8, SEPTIN9, SERBP1, SERINC1, SERINC2, SERINC3, SERPINB1, SERPING1, SERPINH1, SERTAD1, SET, SETD3, SF3A1, SF3A3, SF3B1, SF3B2, SF3B4, SF3B6, SFT2D1, SFT2D2, SFXN1, SGK1,
SGK2, SGMS1, SGTA, SH3BGRL2, SH3BP5, SH3GL1, SH3GLB1, SH3GLB2, SHB, SHISA5, SIAE, SIGIRR, SIGMAR1, SIRT2, SIRT3, SKAP2, SKIC2, SKIC8, SLA-11, SLA-2, SLA-6, SLA-DMA, SLA-DQA, SLA-DQB1, SLA-DRB1,
SLC12A1, SLC13A1, SLC13A2, SLC15A2, SLC16A12, SLC16A3, SLC16A4, SLC17A1, SLC1A1, SLC1A5, SLC22A1, SLC22A12, SLC22A2, SLC22A6, SLC23A1, SLC23A3, SLC25A11, SLC25A13, SLC25A15, SLC25A17, SLC25A22, SLC25A26, SLC25A29, SLC25A39, SLC25A4,
SLC25A48, SLC25A5, SLC27A2, SLC27A4, SLC2A11, SLC33A1, SLC33A2, SLC35A3, SLC35B1, SLC35F2, SLC35F5, SLC35F6, SLC37A4, SLC38A3, SLC39A5, SLC39A7, SLC39A8, SLC3A1, SLC3A2, SLC43A2, SLC44A4, SLC46A3, SLC47A2, SLC49A4, SLC4A4,
SLC50A1, SLC51A, SLC5A12, SLC5A6, SLC67A1, SLC6A19, SLC6A8, SLC7A7, SLC7A8, SLC7A9, SLC8A1, SLCO4C1, SMARCA1, SMARCA2, SMARCB1, SMC3, SMCO3, SMIM11, SMIM14, SMIM15, SMIM24, SMIM5, SMIM7, SMPD1, SMPD2,
SMPDL3B, SMTNL2, SNAPIN, SND1, SNF8, SNRNP25, SNRNP70, SNRPC, SNRPD3, SNRPE, SNRPF, SNRPG, SNU13, SNX1, SNX10, SNX12, SNX17, SNX25, SNX3, SNX5, SNX9, SOD2, SOD3, SON, SORBS3,
SORD, SORT1, SPARC, SPART, SPCS1, SPCS2, SPCS3, SPG7, SPINT1, SPINT2, SPOP, SPP1, SPR, SPTAN1, SQSTM1, SRD5A1, SRI, SRP68, SRPRA, SRPRB, SRRM2, SRRT, SRSF1, SRSF11, SRSF2,
SRSF3, SRSF4, SRSF6, SRSF9, SSB, SSR1, SSR2, SSR3, SSR4, SSRP1, SSU72, ST13, ST14, ST3GAL1, ST6GALNAC4, STARD10, STARD3NL, STARD7, STARD8, STAT3, STAU1, STIP1, STK11, STK16, STK17A,
STK25, STOM, STOML2, STRA6, STRAP, STRN4, STT3A, STT3B, STUB1, STX7, STXBP2, SUCLA2, SUCLG2, SUCO, SUGT1, SULT1C2, SUMF1, SUMO2, SUMO3, SUN2, SUOX, SUPT4H1, SUPT5H, SYAP1, SYNCRIP,
SYPL1, SYS1, SYTL3, SZRD1, TAF11, TAF12, TAF15, TAF1D, TAF7, TAGLN, TAGLN2, TALDO1, TARDBP, TAX1BP1, TBC1D12, TBC1D13, TBCA, TBCB, TBX2, TBXAS1, TCEA1, TCEAL8, TCF21, TCF25, TCN2,
TCP1, TDP2, TECR, TEN1, TERF2IP, TEX2, TEX261, TEX264, TF, TF-2, TFAM, TFG, TFPI2, TGFB2, TGFBR2, THBS1, THNSL2, THOC7, TIMM10B, TIMM17B, TIMM21, TIMM44, TIMM50, TIMM8A, TIMM8B,
TIMP3, TINAGL1, TJP2, TKFC, TKT, TLN1, TM4SF1, TM9SF2, TM9SF3, TM9SF4, TMA7, TMBIM1, TMBIM4, TMCO1, TMED10, TMED2, TMED4, TMED7, TMED9, TMEM106A, TMEM106C, TMEM115, TMEM125, TMEM126B, TMEM127,
TMEM128, TMEM129, TMEM141, TMEM167B, TMEM174, TMEM176A, TMEM176B, TMEM203, TMEM205, TMEM207, TMEM208, TMEM213, TMEM220, TMEM230, TMEM248, TMEM252, TMEM254, TMEM258, TMEM259, TMEM37, TMEM38A, TMEM59, TMEM9, TMEM98, TMEM9B,
TMPRSS2, TMSB10, TMUB2, TMX2, TNFAIP8, TNFRSF1A, TNIP1, TNS1, TOMM20, TOMM22, TOMM40, TOMM7, TOP1, TOP2B, TOR1AIP1, TP53I3, TPCN1, TPCN2, TPD52, TPI1, TPM1, TPM2, TPM4, TPMT, TPP1,
TPRG1L, TPST1, TRAF4, TRAM1, TRAP1, TRAPPC13, TRAPPC2B, TRAPPC2L, TRAPPC3, TRAPPC4, TRAPPC5, TRDN, TREH, TRIAP1, TRIM8, TRIP6, TRIR, TRMT112, TRPC4AP, TRPM8, TRPV4, TSC22D3, TSG101, TSKU, TSPAN13,
TSPAN14, TSPAN3, TSPAN33, TSPAN7, TSPAN9, TSPYL1, TSR2, TSR3, TST, TSTD1, TTC22, TTC38, TTLL12, TTYH2, TUBA1A, TUBA4A, TUBB, TUBGCP2, TUFM, TVP23C, TWF1, TXN2, TXNDC12, TXNDC15, TXNIP,
TXNL1, TXNRD1, UBA1, UBALD1, UBALD2, UBAP1, UBC, UBE2A, UBE2B, UBE2G2, UBE2I, UBE2J1, UBE2J2, UBE2L3, UBE2N, UBE2Q1, UBE2V1, UBFD1, UBL7, UBQLN1, UBR4, UBTD1, UBXN1, UBXN4, UBXN6,
UFC1, UFD1, UNC50, UPB1, UPP2, UQCC3, UQCR10, UQCRC1, UQCRC2, UQCRFS1, URM1, UROD, UROS, USF2, USP10, USP11, USP2, USP5, USP7, USP9X, UTP18, UTP3, UXT, VAMP8, VAPB,
VAT1, VAV3, VBP1, VCP, VDAC1, VDR, VEGFB, VIL1, VIM, VKORC1, VMA21, VMA22, VMP1, VNN1, VPS11, VPS26A, VPS26B, VPS28, VPS29, VPS4A, VPS51, VPS72, VTI1B, WAC, WARS1,
WASHC1, WASHC5, WBP1, WBP2, WDFY3, WDR45, WDR55, WDR83OS, WLS, WNK1, WRNIP1, WSB1, WSB2, WTAP, WWP1, XBP1, XPC, XPNPEP1, XPNPEP2, XTBD1, XYLB, YBX1, YBX3, YIF1A, YIPF1,
YIPF2, YIPF3, YKT6, YPEL5, YWHAB, YWHAH, YWHAQ, YWHAZ, ZBED5, ZC3H11A, ZC3H15, ZCCHC17, ZDHHC7, ZDHHC9, ZFAND2B, ZFAND3, ZFAND5, ZFAND6, ZFP36L1, ZFP36L2, ZMAT2, ZMYND11, ZNF207, ZNF428, ZNF503,
ZNF664, ZNF706, ZNF75D, ZNF768, ZNG1, ZNRF2, ZPR1, ZRANB2

Genes annotated directly: confidence 3, Aarhus (193):
A0A5G2QBT0_PIG, AADAT, ACADM, ACOT13, ACTB, ACTG1, ACY1, AGXT2, AKR7A2, ALDH1A1, ALDOB, AMN, ANPEP, AOC1, APLP2, APP, ASS1, ATP1A1, ATP1B1, ATP5F1A, ATP5F1B, ATP5F1E, ATP5MK, ATP5PO, ATP6V0C,
ATP6V0E1, BCAP31, BRK1, CALR, CAT, CBR1, CD63, CFL1, CLTRN, COX17, COX5B, COX6A1, COX6B1, COX7A1, COX7A2, COX7B, COX8A, COXFA4, CRYL1, CTSB, CTSV, CTSZ, CYB5A, CYP2C33, CYP2D6,
DAO, DDC, DEFB1, DPYS, ECHS1, EEF1A1, EEF2, EIF4A2, ELOB, ENPEP, EPHX1, F1RNZ2_PIG, F1S4M2_PIG, F1SMQ1_PIG, FAU, FBP1, FMO1, FTH1, FTL, FXYD2, GALNT11, GAPDH, GGT1, GLUL, GNAS,
GPC3, GPT2, GPX4, HADH, HAO2, HPD, HSP90AA1, HSPD1, HSPE1, IGFBP7, ISCU, ITM2B, KIAA1191, KLK1, LAMP1, LAP3, LGMN, LOC100510957, LOC100522735, LOC100524239, LOC100621287, LOC100623742, LOC102163533, LRP2, MCCD1,
MIF, MIOX, MME, MT-2B, MTARC2, NACA, NAT8, NDUFA3, NDUFB7, NEDD8, NHERF1, NIT2, NME2, NOP10, OAZ1, PARK7, PC, PCK1, PDHA1, PDK2, PDZK1, PGK1, PGRMC1, PM20D1, PPIA,
PPIB, PRDX1, PSAP, RIDA, RPL10A, RPL11, RPL13A, RPL17-C18orf32, RPL19, RPL23A, RPL24, RPL3, RPL30, RPL31, RPL34, RPL36AL, RPL37A, RPL38, RPL39, RPL4, RPL5, RPL6, RPL8, RPLP1, RPLP2,
RPS12, RPS18, RPS20, RPS24, RPS25, RPS27, RPS27A, RPS28, RPS29, RPS3, RPS5, RPS7, RPS8, RPS9, S100A10, SELENOP, SERF2, SERP1, SLC22A8, SLC25A1, SLC25A3, SLC6A18, SLPI, SMPDL3A, SMS,
SOD1, STRADB, SUCLG1, SUGCT, SULT2A1, TINAG, TMIGD1, TMSB4X, TPT1, TRAPPC9, TSPAN1, TTC36, TXN, TXNDC17, UBB, UMOD, UQCRQ, Z4YP56_PIG
